Organism: Arabidopsis thaliana
Source: Gene Ontology annotations
Aspect: molecular function
Evidence codes: IBA biological aspect of ancestor; IDA direct assay; IEA electronic annotation

Genes annotated directly (2):
- NIA1: enables, IEA; IBA
- NIA2: enables, IDA PMID:8182055; IEA; IBA

GO term: nitrate reductase (NADH) activity
Catalysis of the reaction: nitrite + NAD+ + H2O = nitrate + NADH + H+.
Identifier: GO:0009703
Synonyms: NADH:nitrate reductase activity
Parent terms: is a nitrate reductase [NAD(P)H] activity
